# abnormal birth body size

Organism: Mus musculus
Source: Mouse Genome Informatics, Mammalian Phenotype annotations of single-gene genotypes

anomaly in average body size at birth compared to controls

Genes whose perturbation gives this phenotype (2):
- Atp6v1b2 (ATPase, H+ transporting, lysosomal V1 subunit B2): Atp6v1b2<em1Pcamp>/Atp6v1b2<+> PMID:37628590; Atp6v1b2<em1Pcamp>/Atp6v1b2<em1Pcamp> PMID:37628590
- Myh10 (myosin, heavy polypeptide 10, non-muscle): Myh10<tm2Rsad>/Myh10<tm2Rsad> PMID:9356462

Further genes annotated to more specific terms (283):
Usf2, Dhrs3, Irs2, Rps19, Zfp871, Mut1704, Foxi3, Hdac2, Xpnpep1, Gsc, Dnajc6, Aifm1, Rgcc, Chy9, Dmtf1, Myc, Pax7, Mut1305, Igfbp4, Kcnj13, Cyp7a1, Yy1, Dact1, Gga1, Syne1,
Glg1, Fgf18, Abhd5, Smad7, Kif1a, Hnrnpu, Shsm, Nedd4, Dkf, Ank1, Slc17a6, Ola1, Tcf7l2, Cdo1, Ubr4, Mad2l2, Gnas, Mut1556, Pkp1, Nabp2, Bcl11b, Pomgnt2, Rad23b, Ror2, Mut1454,
Mnt, Cplane1, Nipbl, gs, Dock1, Baz1b, Lin28a, Sc5d, Mut921, Mut1544, Igf2bp1, Ghr, Slc10a7, Clic4, Slc18a2, Chd2, Tex19.1, Oga, Lepr, Gena15, Gga3, Hells, Dym, Ppp1r15b, Mut1488,
Elp1, Zfp462, Wdfy3, Alkbh1, Shox2, Hnrnpd, Fgfr2, Li, Irs1, Rnd3, Slc4a4, Frl, Segd, Hbb, Pkdcc, Muts1/14, Gnasas1, Mut778, Rfx3, Pax6, Pappa2, Pygo2, Hoxb, Apex2, Nek7,
Polb, Clp1, spc, Intu, Grid2, Hba, us, Slc7a7, Xirp2, Bub1, Nek1, Mycbp2, Gga2, Mut1064, Azin1, Srsf5, Dgat2, Arid1b, Dhcr7, Mut1048, Chst14, Rpl5, Pptc7, Dusp16, Kmt2a,
Mut1679, Gdf5, Uros, Bbs12, Llgl2, Casp9, Mut1091, Zfp750, Pnpla1, Ryr1, Chmp1a, Zswim8, Bbs1, Gba1, Pex7, Mut873, Eif4e2, Pds5a, Cybb, Rabl3, Gena111, Snrpn, Tnni2, Tks, Sox11,
Nes, Runx2, Gphr, Mad2l1bp, Vamp5, Sox17, can, Nrdc, Adra2b, Dse, Adrm1, Igf2, Ift25, Lamp2, Opa3, Minute, Utf1, Slc52a3, Ptp4a2, Hp1bp3, Mir127, Pappa, Greb1, Cyld, Dgkd,
Scn1a, Xpna, Pogz, Dnm2, Cebpa, Bbs4, Elovl1, Kdm6a, Slc34a1, Bmp7, Pik3cb, Hsd17b2, Frem2, Smarcad1, Esrrg, Mut1681, Mut1602, Cited1, Ufde, Rplp1, Stpy, Rnaseh2b, Hat1, Erbb3, Olfm1,
Ilk, Ilf3, Mut549, Wdr48, Ncoa6, Igf2r, Dsg4, Mapk6, Rasa3, Pikfyve, Mut1696, Pfdn1, Sp3, Hipk2, Gt(ROSA)26Sor, Tet1, Stxbp3, Rf, Abca12, Ehmt1, Fat4, Snap29, Micu1, Fbxo38, Cnot3,
Atg3, Plagl1, Bbs2, Hw, Errfi1, Glis3, fl, Gena115, ag, Fkrp, Brca2, Foxj1, ur, Gena287, Mut640, Zdhhc16, Mut1069, Esr1, Bnc2, Slc4a2, Arhgef28, Chuk, Mut1045, Pknox1, Sepsecs,
Pgf, Grb10, Pds5b, Bpnt2, Fbxl12, Mut1264, Tbx18, Fgfrl1, Ift80, Dnmt3b, Jak1, Ercc1, Stim1, Lrp6, Epas1, Mut1154, Fanci, Igf1r, Rraga, Krt16, Usp29, Bbs7, Hmga2, Prmt7, Dnajb9,
Lztfl1, Pdpk1, Sec23b, Tsn, Sprn, Nipal4, Copb2, Igf1

Identifier: MP:0009701
Synonyms: abnormal birth weight/body size
Parent terms: is a growth/size/body region phenotype
Child terms with annotated genes: abnormal birth weight (135); increased birth body size (4); decreased birth body size (280)
